Set: PMC8238961-41467 2021 23899 MOESM5 ESM.xlsx-TG MODEL4 AA-UCSC RefGene Name TEAD1
Species: Homo sapiens
Database: Enrichr library Rummagene transcription factors
Study: PMC8238961
Set type: gene sets mined from supplementary tables of open-access papers
Resource: https://rummagene.com/

Genes (14):
ABCA1 B2M CHRNG EDEM1 MYLIP PHGDH RNF145 ROPN1L SKI SLC43A1 SLC7A11 TACC1 TXNIP VPS25
